Organism: Mus musculus
Source: Gene Ontology annotations
Aspect: biological process
Evidence codes: IBA biological aspect of ancestor; IEA electronic annotation; IGI genetic interaction; IMP mutant phenotype; ISO sequence orthology

Genes annotated directly (5):
- Tacr3 (tachykinin receptor 3): involved in, ISO; IEA
- Smad4 (SMAD family member 4): acts upstream of or within, IGI with Foxl2 PMID:24739304; IMP PMID:24739304
- Foxl2 (forkhead box L2): acts upstream of or within, IGI with Smad4 PMID:24739304
- Lep (leptin): involved in, IEA
- Kiss1 (KiSS-1 metastasis-suppressor): involved in, IBA; ISO

GO term: positive regulation of luteinizing hormone secretion
Any process that activates or increases the frequency, rate or extent of the regulated release of luteinizing hormone.
Identifier: GO:0033686
Synonyms: up regulation of luteinizing hormone secretion; up-regulation of luteinizing hormone secretion; upregulation of luteinizing hormone secretion
Parent terms: is a positive regulation of gonadotropin secretion; is a regulation of luteinizing hormone secretion
Regulates: positively regulates luteinizing hormone secretion
